Organism: Nakaseomyces glabratus CBS 138
Source: Gene Ontology annotations
Aspect: biological process
Evidence codes: IEA electronic annotation

Genes annotated directly (3):
- CAGL0I05786g: acts upstream of or within, IEA
- CAGL0J03674g: acts upstream of or within, IEA
- CAGL0M10571g: acts upstream of or within, IEA

GO term: lipid droplet formation
A process that results in the assembly, arrangement of constituent parts of a lipid droplet.
Identifier: GO:0140042
Synonyms: adiposome formation; lipid body formation; lipid particle formation
Parent terms: is a lipid droplet organization; is a membraneless organelle assembly; part of lipid storage
